GO term: negative regulation of DNA methylation-dependent heterochromatin formation
Species: Bos taurus
Database: Gene Ontology annotations
Description: Any process that decreases the rate, frequency, or extent of DNA methylation-dependent heterochromatin formation.
Identifier: GO:0090310
Synonyms: negative regulation of DNA methylation-dependent heterochromatin assembly
Parent terms: is a negative regulation of heterochromatin formation
Regulates: negatively regulates DNA methylation-dependent constitutive heterochromatin formation
Aspect: biological process
Evidence codes: IEA electronic annotation

Genes annotated directly (2):
- DNMT3L (DNA methyltransferase 3 like): involved in, IEA
- KMT2A (lysine methyltransferase 2A): involved in, IEA
